VPS72 (vacuolar protein sorting 72 homolog)
Homo sapiens, ChIP-Atlas target genes

Method: ChIP-seq peaks within 1 kb of the transcription start site, averaged over public experiments; at most 1,000 genes are listed

Genes ranked by mean peak score (1000):
USP36, PDE4C, BRSK2, SKI, CHKB, CDC27, PPP1R13L, POLR1G, RBFOX2, C14orf119, ACIN1, FAF2, MTA2, TMEM80, DEAF1, U2AF2, C1QTNF6, MARK2, PIK3R2, LRFN3, RPL28, TP53RK, MOB3A, IZUMO4, ZHX3,
TSEN34, MBOAT7, MARK4, STK35, ERCC4, ARGLU1, GSK3B, EIF4G3, ZC3H4, GBA1, DUSP7, WDR5, ZBTB22, PEX11B, MRPS2, PIERCE1, OAF, DAB2IP, TM2D1, FBXL7, ZBTB33, MRPL2, KLC4, GHDC, PTGES2,
HDAC5, PPP4R3A, PISD, UBE2M, MRAS, FZD2, LENG9, GAS2L1, HEXIM1, SURF4, CKAP5, STX3, ENHO, SREBF2, ACTR1B, SUSD6, SLC35C1, RABEP2, IRF2BP1, HES1, CBX6, SIDT2, SPATA24, ELMO2, PEX5,
MAP1S, C19orf25, TEX2, SOX5, ZSWIM4, QRICH1, MRPS17, ZFTA, TMEM184B, ZNF628, TPRA1, SPTAN1, VASP, RFXANK, BORCS8, DBP, NCOR2, MMP15, SQSTM1, MGAT4B, RFNG, GPS1, CCDC9, PHOSPHO1, KTN1,
LRRC8A, KYAT1, METTL26, SETD2, GMEB1, E2F2, UVSSA, PSD2, LRATD2, AJM1, ZNF416, POC1A, PIAS4, ADORA1, GIT1, TMED8, SAMD15, KCNH3, ATG2A, KLHL25, EDEM1, SNX32, TMEM145, ENDOG, SLC6A9,
MMP17, PCNX3, MAP3K11, TMEM39B, CREBBP, NOL12, FCHO1, ABCA7, RAC1, MRTFA, COLGALT1, PFDN4, CCNH, EHMT2, C2, PNPLA6, RBM27, BCR, PTBP2, ARID3A, PPP2R5B, MORC2, ETFBKMT, BMAL1, RPL7A,
NACC2, MED22, WIZ, MNT, MIA2, ETV5, EN2, PLBD2, CSNK1E, ETF1, ROBO1, TNRC6B, KDELR2, RAC3, LIG3, AIP, SNED1, LRIG1, CYRIB, BAZ1B, PROSER2, LMBR1L, RRAGB, BORCS6, BDNF,
PPFIA3, C19orf73, WDR43, NBPF1, SEC14L1, SLC8B1, TMED1, RNF44, CPEB1, SYT11, MIEF2, MAGI1, GON4L, SSH3, ZNF703, NDUFS1, POFUT3, EEF1B2, SMARCB1, PYM1, MECOM, XPO7, PRKAR1A, PORCN, FCSK,
USP35, KCTD21, VASH1, PMEPA1, RCAN1, GNB1, WAC, UBFD1, EARS2, ANP32B, ZMYM3, CDIPT, CLUH, TSPAN3, IFT43, TAGLN2, NATD1, HSP90AB1, BMPR1A, AXIN2, VPS8, WFS1, DNAJC16, PAN3, DGLUCY,
INPP5J, GAN, C19orf53, PHETA1, SLC35D4, NFIC, SS18L2, SEC22C, SUMF1, NTNG2, ERICH6, HMG20B, GATAD2A, PAXBP1, OTUB2, RAP1A, DUSP8, SZRD1, FAM43A, KCTD1, SUB1, USP30, PRR14L, C2CD2L, WDR81,
USF3, ARPIN-AP3S2, ARPIN, PARD3B, IKBKB, CASTOR1, ZNHIT2, MKLN1, GNA11, LARP1, ETHE1, HYAL2, HNRNPL, RFK, NR2C2AP, DPF3, RBPMS2, PPP1R14B, NUP58, RPN2, MROH8, KCTD11, YRDC, INPP5A, C1orf122,
TRIP10, MCM7, AP4M1, RFX5, SNX16, SPATS2, NAA40, DMAC2, ZYG11B, SLC25A23, SLC25A22, MIGA2, TSPAN31, SRSF11, UBASH3B, SRSF9, OSGIN1, DYNLL1, ZNF792, USP49, CLN3, GALE, GPN3, FAM216A, CTNNB1,
CDH4, ARRDC4, NBPF12, MAPRE2, LCORL, ZZZ3, ADCY6, SHKBP1, SLC4A11, DIAPH2, UBE2F, NPM3, ITPK1, LRRC37A3, PTMA, ATF7IP, ACVR1B, IKBKE, LEPROT, LEPR, MEF2D, EML5, MAPKAPK3, ZMYM6, KLF8,
VAT1, SAMD13, NFIA, MB21D2, CGN, ZBTB47, YPEL5, METTL21A, MAPKAPK2, BRI3, MDM4, SH3GL2, OSTF1, NMRK1, CS, SLC35D1, NAA25, ITGA3, GRIK2, SRSF6, PHF14, KPNA6, MAFG, HDLBP, DCP1A,
FKBP8, RARA, RNF220, ITPKC, COQ8B, PAK4, SH3PXD2B, ZNF71, KDM4C, ING2, NBPF15, EPC1, INO80, UCHL5, TRIM65, RO60, PPP2CB, ERCC1, UTP4, LRRC40, DERPC, CHTF8, RAD54L2, NOTCH2NLC, SHISA5,
PGK1, ZNF256, MRPL48, TBCC, BICRAL, SYTL4, PPFIA2, MED12, ERGIC2, DERL1, AKT2, ETV6, ERF, SEMA4F, MBNL2, TTPA, PRPF19, NEU1, BMP2, POC1B-GALNT4, NPAS4, PHACTR2, DNAJC14, CLTC, HHIPL1,
CCDC85C, TTC23, SLC25A51, SNPH, CCDC28B, FGGY, ZSCAN5A, VPS37D, SLC9A6, IER5, EFCAB14, TSLIG1, RBBP4, PELI2, HSPA4L, FOXJ3, HOXD8, ZER1, UBE2I, FAM227B, DTWD1, DHCR7, CASC3, PPM1L, GLRX,
YBX3, TK2, RRP7A, HMGA2, SLC39A6, NSFL1C, TRIM44, LTBR, HDAC4, TKFC, PCLO, GRAMD4, GPR63, DDB1, SLC25A10, RGS2, MTRNR2L2, MMP16, MAP3K12, GMFB, AMER1, USP34, LANCL1, CPS1, MLLT3,
KCTD18, ZBED3, SEC14L2, PTPRG, FBRS, CDC14A, TMEM41A, PRRC2B, MFSD2A, EPB41, COMMD1, CCT4, ARHGEF11, POFUT1, PLAGL2, MTMR11, HIVEP3, TMEM74, PRRC2A, CNBP, BFSP1, ACADM, KCNN2, CPD, TTLL4,
MAT2B, SLC44A5, SECISBP2, NUMA1, LRTOMT, DRG2, TXNDC12, HAPLN3, FRYL, BTF3L4, ZFAND6, RCOR3, PITX1, BACE2, ZNF606, UBE3A, PHKB, KRAS, ITFG1, SLC44A1, NDUFS7, PGM1, H3C2, ZNF76, SAR1B,
GABPB1, RGS7, IBA57, GTF2B, ERCC6L2, CSRP1, SPCS1, SEC13, GLT8D1, C1orf53, PRKD2, PKN2, PHF21A, HPS3, CNOT2, BORCS5, SERBP1, RABGGTA, PIAS3, PAWR, CERCAM, P2RX6, MEX3B, INTS12, HMBS,
GSTCD, DNAJC13, ATE1, ZNF579, STX16, MT1E, CASP8, ZFP91, SDSL, RMND1, R3HDM2, NDUFV2, MNAT1, LPXN, FRA10AC1, DCPH1, RNF126, PYCR2, PROSER1, NHLRC3, MARCHF4, GATA3, THAP1, SMIM19, SLC27A4,
SLC20A2, RBMXL1, RASSF5, PCBP1, MRPL34, KYAT3, DEK, ATRN, ABHD8, TSPAN10, PRKCSH, PRCC, NPLOC4, ITGB3BP, GPRIN1, EFCAB7, DNAJB5, ODAD3, ATR, NDUFC2-KCTD14, NDUFC2, DDX1, AAR2, QSER1, PIP4K2B,
DRC8, CENPM, B4GALT7, ZKSCAN2, MT2A, KIAA0930, FKTN, ZNF548, TSC22D1, TMEM259, MTA1, MAP3K7, KNTC1, IGF2BP2, EMC8, DOCK7, COX4I1, CDC37, ZNF507, WDR11, VIRMA, TAF1B, SREK1, RSAD1, MRPL44,
MLXIP, MFF, METTL1, GCFC2, EEF1AKMT3, ZNHIT6, PUM2, PALM2AKAP2, MT1X, LMNA, RRP1B, RAF1, NOTCH2NLA, HSF2BP, CYTH1, CDC73, TSTD2, RTCA, NOXA1, NCBP1, MTIF2, MTHFD2, MRPL3, TRRAP, NPEPPS,
EPHA2, CCT7, PPP3R1, PIGX, PARVA, CEP19, ARL15, TRPS1, TENT5B, SMIM10L1, PRH1-TAS2R14, PCGF3, MSANTD3, FXN, COX20, ZNF341, TMEM229B, TBC1D13, PLEKHH1, LINC02908, ABCA2, ZNF544, POLR3E, NUF2, NCBP2AS2,
NCBP2, ISOC1, FLOT1, ELOVL1, CDC42SE2, CALR, ARL8B, ABRAXAS2, TLCD4-RWDD3, TLCD4, RIOX2, NOTCH2, NASP, MTHFS, MRFAP1, DSTYK, CHMP4B, CAAP1, BRD3OS, AGA, WWP2, SH3TC2, RABL2B, PSMG3, PHPT1,
PAIP2, MTMR3, GTF2H2C_2, GTF2H2C, EXOSC6, CREB3L1, CIZ1, CCN1, SYNCRIP, SURF6, SLCO4A1, SF3B3, NME6, EXOSC3, DDX19B, COG4, AARS1, ZNF337, ZC3H6, TYW3, HM13, GALNT2, CRYZ, CEMIP2, ZNG1E,
ZNG1C, ANKRD36, WDR45B, TIGD1, SET, SACM1L, NREP, LUC7L3, EIF4E2, CALM1, ARRDC3, RMI2, MAPKAPK5, CTNNA2, ZNF274, TBCB, SMARCA2, POLR2I, SLC33A2, LMAN2L, HACL2, IARS1, DTD1, TTC9C, SNX30,
SNTB2, SMN2, SMN1, RNF34, PSME3, PRKAR1B, NARF, HNRNPUL2, GTF3C3, FRMD3, CAMSAP2, BTBD1, BAZ2B, ZNF639, UBE3C, NBN, IER3IP1, ELOB, CMTM4, CEP128, ANKRD17, SMARCC1, SEC11A, PAAF1, OPA1,
NCOA5, MIER1, KMT5B, COA6, COA4, ZNG1F, INTS15, ATXN7L3B, ARHGAP39, ANKRD40, ZFP62, TUT7, SLC25A12, SIRT5, RUVBL1, NFYC, MAMLD1, MAGI3, LRRC8B, EEFSEC, DDX59, BRPF1, AUH, ABL1, ZNF783,
ZNF148, ZFP1, VPS16, TXN, THUMPD3, SRGAP1, RNF6, PPP1R15B, PCTP, PCED1A, MTF2, MEN1, KLC2, ISCA1, IGFBP6, HEATR1, H4C11, GTF2H4, ETV3, EIF2D, PHAF1, BCL3, ATL3, TEFM, SDC4,
RPL38, PLAAT1, NELFB, MLLT10, LSM14A, HEXIM2, BICRA, TRIP11, SATB1, NUP160, NR3C2, NFE2L2, NCOA3, LDAH, GARS1, DMAP1, DIDO1, BRWD1, B3GALT1, RNPS1, PHIP, NUCB1, KATNBL1, CRLS1, CNTRL,
C5, AHCY, RAB11FIP1, PRKAB1, PET117, KAT14, FXR1, CTCF, CSNK1G3, ARHGAP35, ADIPOR1, ZNF717, ZBED5, USP4, THOC7, SPATA1, RAB1A, NAA30, KIZ, GTF2IRD2B, GNG5, FPGS, FOSL2, COX19, ATXN7,
ATAD2B, AHCYL2, AGK, ABR, ZSWIM9, ZMYND12, UFC1, UBTD2, RNF8, PUM3, PPCS, POU3F2, NTMT1, LIG1, HECTD2, H4C12, GMNN, FAM76B, DNAJB12, CTSO, CEP57, CELF1, CCDC30, ANKAR, TMEM150A,
TACO1, RPL15, RNF24, RAPH1, PRKAB2, PDCD6IP, PAIP1, NKIRAS1, NECAB3, HACD2, GLYCTK, GBE1, DPY19L3, DESI2, CLDND1, CHD1L, ABI1, XPO4, SLC39A13, SLC35A4, PSMA1, NSUN4, NDUFA9, MATR3, KSR1,
DPY19L4, DGKE, CKS2, CCDC88A, C17orf67, ARHGAP17, APBB3, AP5S1, AKAP3, ZSCAN22, YTHDF2, XRN2, TM9SF3, TFAP2E, TEX261, TASOR, SEC61A1, RXYLT1, RBKS, PEX2, IKZF2, GAP43, FRG1, FOXJ2, EEF1AKMT1,
CPLANE2, BABAM2, ATAD5, ZNF770, YEATS2, TUBGCP3, LYSET, STX18, STAG1, SPACA6, RPL35, NOC4L, MOAP1, FHL2, FBXW8, FBXW5, DDX51, CTNNBL1, CMTR1, CLK1, XTBD1, C8G, ARPC5L, UBP1, UBOX5,
UBAC1, TMX4, TADA2A, SYNE2, SLC31A1, RAD52, POLR3B, MRPL38, LIN9, KLHL11, FKBP15, FASTKD5, CCPG1, CAP1, PIERCE2, ACACA, ZNF669, TWSG1, TRIM58, TMEM44, SSNA1, SPIN1, RNF141, RARG, MRPS11,
MRPL46, MARCHF6, HUS1, HERPUD2, GINS3, EGLN2, CRKL, ANAPC2, ZBTB9, VHL, UBE2L3, TMEM138, SMC4, MLLT11, LOC100287896, LIPT2, LARP1B, IFT80, GRK6, CYB561A3, CGGBP1, CDC42SE1, C3orf38, C17orf75, BOLA1
